ARA70 messenger RNA (NCOA4 mRNA)
Therapeutic Target Database, literature-reported target

Gene: NCOA4
Synonyms: Ret-activating protein ELE1 (mRNA); RFG (mRNA); Nuclear receptor coactivator 4 (mRNA); NCoA-4 (mRNA); ELE1 (mRNA); Androgen receptor-associated protein of 70 kDa (mRNA); Androgen receptor coactivator 70 kDa protein (mRNA); ARA70 (mRNA); ARA70 (dARA70N) (mRNA); 70 kDa androgen receptor coactivator (mRNA); 70 kDa AR-activator (mRNA)
Class: mRNA target
Function: Ligand-independent coactivator of the peroxisome proliferator-activated receptor (PPAR) gamma. Enhances the androgen receptor transcriptional activity in prostate cancer cells.

Drugs by highest clinical status
Investigative: ISIS 114397; ISIS 114399; ISIS 114372; ISIS 114388; ISIS 114371; ISIS 114390; ISIS 114442; ISIS 114404
